Pathway: Regulation of RAS by GAPs
Species: Rattus norvegicus
Database: Reactome, Enrichment Map gene sets
Identifier: 10186529
Note: members projected from human orthologs

Genes (55):
- Psmb7 (proteasome 20S subunit beta 7)
- Kbtbd7 (kelch repeat and BTB domain containing 7)
- Spred3 (sprouty-related, EVH1 domain containing 3)
- Hras (HRas proto-oncogene, GTPase)
- Psma1 (proteasome 20S subunit alpha 1)
- Cul3 (cullin 3)
- Psma2 (proteasome 20S subunit alpha 2)
- Rasa3 (RAS p21 protein activator 3)
- Ubc (ubiquitin C)
- Rasal3 (RAS protein activator like 3)
- Ubb (ubiquitin B)
- Rbx1 (ring-box 1)
- Nf1 (neurofibromin 1)
- Dab2ip (DAB2 interacting protein)
- Psmb5 (proteasome 20S subunit beta 5)
- Kras (KRAS proto-oncogene, GTPase)
- Psmc5 (proteasome 26S subunit, ATPase 5)
- Psma3 (proteasome 20S subunit alpha 3)
- Psmb4 (proteasome 20S subunit beta 4)
- Psmc2 (proteasome 26S subunit, ATPase 2)
- Psmd14 (proteasome 26S subunit, non-ATPase 14)
- Psmb6l1 (proteasome 20S subunit beta 6 like 1)
- Psmc3 (proteasome 26S subunit, ATPase 3)
- Rasa4 (RAS p21 protein activator 4)
- Psmd11 (proteasome 26S subunit, non-ATPase 11)
- Syngap1 (synaptic Ras GTPase activating protein 1)
- Rasal2 (RAS protein activator like 2)
- Psmd13 (proteasome 26S subunit, non-ATPase 13)
- Rasa1 (RAS p21 protein activator 1)
- Rps27a (ribosomal protein S27a)
- Psmc1 (proteasome 26S subunit, ATPase 1)
- Psmd6 (proteasome 26S subunit, non-ATPase 6)
- Psmd8 (proteasome 26S subunit, non-ATPase 8)
- Psmb6 (proteasome 20S subunit beta 6)
- Psmd1 (proteasome 26S subunit, non-ATPase 1)
- Psmd2 (proteasome 26S subunit ubiquitin receptor, non-ATPase 2)
- Psmb2 (proteasome 20S subunit beta 2)
- Spred2 (sprouty-related, EVH1 domain containing 2)
- Psmb3 (proteasome 20S subunit beta 3)
- Psma4 (proteasome 20S subunit alpha 4)
- Psmb1 (proteasome 20S subunit beta 1)
- Psmc6 (proteasome 26S subunit, ATPase 6)
- Psma6 (proteasome 20S subunit alpha 6)
- Psmc4 (proteasome 26S subunit, ATPase 4)
- Rasal1 (RAS protein activator like 1)
- Psmd7 (proteasome 26S subunit, non-ATPase 7)
- Psma5 (proteasome 20S subunit alpha 5)
- Psmd12 (proteasome 26S subunit, non-ATPase 12)
- Psma7 (proteasome 20S subunit alpha 7)
- Psmd3 (proteasome 26S subunit, non-ATPase 3)
- Spred1 (sprouty-related, EVH1 domain containing 1)
- Ubbl1 (ubiquitin B like 1)
- Adrm1 (ADRM1 26S proteasome ubiquitin receptor)
- Nras (NRAS proto-oncogene, GTPase)
- Rasa2 (RAS p21 protein activator 2)
